Organism: Mus musculus
Source: MSigDB 2026.2.Mm, GO biological process

Members (9):
Edn1, Nodal, Ccl2, Ptafr, Ldoc1, Kalrn, Ptger1, Bmal1, Cyp1a1

Gene list: GOBP_MATERNAL_PROCESS_INVOLVED_IN_PARTURITION
maternal process involved in parturition
Exact source: GO:0060137
